Organism: Homo sapiens
Source: DGIdb

Targets (7):
- CDA (cytidine deaminase): PharmGKB
- CTPS1 (CTP synthase 1): PharmGKB
- DCK (deoxycytidine kinase): PharmGKB
- DCTD (dCMP deaminase): PharmGKB
- RRM1 (ribonucleotide reductase catalytic subunit M1): PharmGKB
- SLC28A1 (solute carrier family 28 member 1): PharmGKB
- SLC28A3 (solute carrier family 28 member 3): PharmGKB

Compound: ara-CTP
